nevirapine BOSS
Homo sapiens, Enrichr library DSigDB

Set type: genes related to a drug: targets, kinase assay hits, perturbation signatures and literature links
Resource: http://tanlab.ucdenver.edu/DSigDB/DSigDBv1.0/

Genes (26):
- CYGB (cytoglobin)
- CYP2C8 (cytochrome P450 family 2 subfamily C member 8)
- PLXNA3 (plexin A3)
- CYP3A4 (cytochrome P450 family 3 subfamily A member 4)
- TAF8 (TATA-box binding protein associated factor 8)
- HSD11B1 (hydroxysteroid 11-beta dehydrogenase 1)
- ABCC3 (ATP binding cassette subfamily C member 3)
- ABCG2 (ATP binding cassette subfamily G member 2 (JR blood group))
- AGRP (agouti related neuropeptide)
- INS (insulin)
- SLC17A5 (solute carrier family 17 member 5)
- HLP (hyperkeratosis lenticularis perstans)
- CYP2B6 (cytochrome P450 family 2 subfamily B member 6)
- CDT1 (chromatin licensing and DNA replication factor 1)
- ABCC2 (ATP binding cassette subfamily C member 2)
- CYP2D6 (cytochrome P450 family 2 subfamily D member 6 (gene/pseudogene))
- HBB (hemoglobin subunit beta)
- CYP2C9 (cytochrome P450 family 2 subfamily C member 9)
- CD4 (CD4 molecule)
- CYP1A2 (cytochrome P450 family 1 subfamily A member 2)
- SLC52A2 (solute carrier family 52 member 2)
- ABCB1 (ATP binding cassette subfamily B member 1)
- TDP1 (tyrosyl-DNA phosphodiesterase 1)
- ABCC1 (ATP binding cassette subfamily C member 1 (ABCC1 blood group))
- MT4 (metallothionein 4)
- CYP2C19 (cytochrome P450 family 2 subfamily C member 19)
